Organism: Gallus gallus
Source: Gene Ontology annotations
Aspect: biological process
Evidence codes: IBA biological aspect of ancestor; IEA electronic annotation

Genes annotated directly (1):
- POLR3K (RNA polymerase III subunit K): involved in, IBA; IEA

Genes annotated directly: involved in, IEA (9):
POLR2E POLR2F POLR3B POLR3F POLR1D POLR3E POLR2L POLR3A POLR1C

GO term: termination of RNA polymerase III transcription
A transcription termination process that completes the production of a primary RNA polymerase II transcript. RNA polymerase III has an intrinsic ability to terminate transcription upon incorporation of at least 4 contiguous U residues.
Identifier: GO:0006386
Synonyms: RNA polymerase III transcription termination; transcription termination from Pol III promoter; transcription termination from RNA polymerase III promoter
Parent terms: is a DNA-templated transcription termination; part of transcription by RNA polymerase III
